Compound: Docusate sodium
Species: Homo sapiens
Database: DSigDB
Evidence: PubChem bioassay activity

Targets (4):
- ESR1 (estrogen receptor 1): Potency 14.9601 uM; Potency 21.3138 uM; Ratio Potency (uM) 24.85 uM; Ratio Potency (uM) 54.941 uM
- PPARG (peroxisome proliferator activated receptor gamma)
- NFE2L2 (NFE2 like bZIP transcription factor 2): Ratio Potency (uM) 20.8764 uM; Potency 43.2771 uM
- AR (androgen receptor): Ratio Potency (uM) 11.9856 uM; Potency 13.4481 uM
